# pharyngeal arch 4

Organism: Danio rerio
Source: FishEnrichr library Phenotype GeneRIF
Set type: genes linked to the term through PubMed papers that mention both

Genes (12):
- creb3l2 (cAMP responsive element binding protein 3 like 2)
- cyp26b1 (cytochrome P450 family 26 subfamily B member 1)
- fgf3 (fibroblast growth factor 3)
- gcm2 (GCM transcription factor 2)
- gpc4 (glypican 4)
- mab21l1 (mab-21-like 1)
- mab21l2 (mab-21-like 2)
- myf5 (myogenic factor 5)
- ponzr1 (plac8 onzin related protein 1)
- pth1a (parathyroid hormone 1a)
- satb2 (SATB homeobox 2)
- wnt5b (wingless-type MMTV integration site family, member 5b)
